# ILF3 (interleukin enhancer binding factor 3)

Organism: Homo sapiens
Source: RegNetwork

Targets (21):
MDFI, HLA-DRB1, PRMT1, NDRG1, PLAU, DHX9, HLA-DQA1, GDF9, BIRC5, IL2, PLSCR1, XPO5, SMN1, HLA-DRA, MAGEA11, ZNF346, EIF2AK2, FUS, KRTAP4-12, TRIP6, ACRV1
